Organism: Homo sapiens
Source: Human Phenotype Ontology gene annotations

Genes with this phenotype in their diseases (2):
- PTEN (phosphatase and tensin homolog): Proteus-like syndrome (ORPHA:2969, frequent)
- GNAS (GNAS complex locus): Progressive osseous heteroplasia (ORPHA:2762, occasional)

Further genes annotated to more specific terms (93):
- ACTG2 (actin gamma 2, smooth muscle)
- AIRE (autoimmune regulator)
- AP2S1 (adaptor related protein complex 2 subunit sigma 1)
- ARMC5 (armadillo repeat containing 5)
- ARVCF (ARVCF delta catenin family member)
- ATP7B (ATPase copper transporting beta)
- CA2 (carbonic anhydrase 2)
- CASR (calcium sensing receptor)
- CDC73 (cell division cycle 73)
- CDK4 (cyclin dependent kinase 4)
- CDKN1B (cyclin dependent kinase inhibitor 1B)
- CDKN2B (cyclin dependent kinase inhibitor 2B)
- CHD7 (chromodomain helicase DNA binding protein 7)
- CLCNKB (chloride voltage-gated channel Kb)
- CLDN10 (claudin 10)
- COL4A3 (collagen type IV alpha 3 chain)
- COL4A4 (collagen type IV alpha 4 chain)
- COL4A5 (collagen type IV alpha 5 chain)
- COMT (catechol-O-methyltransferase)
- CYP27B1 (cytochrome P450 family 27 subfamily B member 1)
- CYP2R1 (cytochrome P450 family 2 subfamily R member 1)
- DGCR2 (DiGeorge syndrome critical region gene 2)
- DGCR6 (DiGeorge syndrome critical region gene 6)
- DGCR8 (DGCR8 microprocessor complex subunit)
- ESS2 (ess-2 spliceosome associated protein)
- FAM111A (FAM111 trypsin like peptidase A)
- FLCN (folliculin)
- FOXI1 (forkhead box I1)
- GATA3 (GATA binding protein 3)
- GCM2 (GCM transcription factor 2)
- GNA11 (G protein subunit alpha 11)
- GNAS-AS1 (GNAS antisense RNA 1)
- GP1BB (glycoprotein Ib platelet subunit beta)
- HADHA (hydroxyacyl-CoA dehydrogenase trifunctional multienzyme complex subunit alpha)
- HADHB (hydroxyacyl-CoA dehydrogenase trifunctional multienzyme complex subunit beta)
- HBB (hemoglobin subunit beta)
- HIRA (histone cell cycle regulator)
- IDH1 (isocitrate dehydrogenase (NADP(+)) 1)
- IDH2 (isocitrate dehydrogenase (NADP(+)) 2)
- IFNG (interferon gamma)
- IRX5 (iroquois homeobox 5)
- JMJD1C (jumonji domain containing 1C)
- KCNJ10 (potassium inwardly rectifying channel subfamily J member 10)
- KDM1A (lysine demethylase 1A)
- KDM6A (lysine demethylase 6A)
- KL (klotho)
- KMT2D (lysine methyltransferase 2D)
- MEN1 (menin 1)
- MPV17 (mitochondrial inner membrane protein MPV17)
- MT-ATP8 (mitochondrially encoded ATP synthase 8)
- MT-CO1 (mitochondrially encoded cytochrome c oxidase I)
- MT-CO2 (mitochondrially encoded cytochrome c oxidase II)
- MT-CO3 (mitochondrially encoded cytochrome c oxidase III)
- MT-ND1 (mitochondrially encoded NADH dehydrogenase 1)
- MT-ND4 (mitochondrially encoded NADH dehydrogenase 4)
- MT-ND5 (mitochondrially encoded NADH dehydrogenase 5)
- MT-ND6 (mitochondrially encoded NADH dehydrogenase 6)
- MT-TF (mitochondrially encoded tRNA phenylalanine)
- MT-TH (mitochondrially encoded tRNA histidine)
- MT-TL1 (mitochondrially encoded tRNA leucine 1 (UUA/G))
- MT-TQ (mitochondrially encoded tRNA glutamine)
- MT-TS1 (mitochondrially encoded tRNA serine 1 (UCN))
- MT-TS2 (mitochondrially encoded tRNA serine 2 (AGU/C))
- MT-TW (mitochondrially encoded tRNA tryptophan)
- NF1 (neurofibromin 1)
- NKX2-1 (NK2 homeobox 1)
- OCRL (OCRL inositol polyphosphate-5-phosphatase)
- PHEX (phosphate regulating endopeptidase X-linked)
- PIGT (phosphatidylinositol glycan anchor biosynthesis class T)
- PLEKHM1 (pleckstrin homology and RUN domain containing M1)
- PRDM10 (PR/SET domain 10)
- PRMT7 (protein arginine methyltransferase 7)
- PTH (parathyroid hormone)
- PTH1R (parathyroid hormone 1 receptor)
- RET (ret proto-oncogene)
- RREB1 (ras responsive element binding protein 1)
- RRM2B (ribonucleotide reductase regulatory TP53 inducible subunit M2B)
- SEC24C (SEC24 homolog C, COPII component)
- SLC12A1 (solute carrier family 12 member 1)
- SLC12A3 (solute carrier family 12 member 3)
- SLC26A4 (solute carrier family 26 member 4)
- SLC4A2 (solute carrier family 4 member 2)
- STX16 (syntaxin 16)
- TBCE (tubulin folding cofactor E)
- TBX1 (T-box transcription factor 1)
- TBX2 (T-box transcription factor 2)
- TRPV6 (transient receptor potential cation channel subfamily V member 6)
- TSC1 (TSC complex subunit 1)
- TSC2 (TSC complex subunit 2)
- UFD1 (ubiquitin recognition factor in ER associated degradation 1)
- VDR (vitamin D receptor)
- YY1 (YY1 transcription factor)
- ZFX (zinc finger protein X-linked)

Phenotype: Abnormality of the parathyroid gland
An abnormality of the parathyroid gland.
Identifier: HP:0000828
Parent terms: is a Abnormality of the endocrine system
Child terms with annotated genes: Abnormal parathyroid morphology (22); Abnormality of the parathyroid physiology (83)
